Organism: Homo sapiens
Source: miEAA, GO Annotations indirect mature (part 1 of 2)

microRNAs (2246):
hsa-miR-1287-3p, hsa-miR-1294, hsa-miR-4724-5p, hsa-miR-6072, hsa-miR-638, hsa-miR-569, hsa-miR-7843-5p, hsa-miR-8082, hsa-miR-5703, hsa-miR-129-2-3p, hsa-miR-23c, hsa-miR-597-5p, hsa-miR-409-5p, hsa-miR-8089, hsa-miR-3671, hsa-miR-5589-3p, hsa-miR-196a-3p, hsa-miR-8079, hsa-miR-1243, hsa-miR-33a-5p, hsa-miR-6834-5p, hsa-miR-4652-5p, hsa-miR-1910-5p, hsa-miR-190a-5p, hsa-miR-548ar-5p,
hsa-miR-1283, hsa-miR-5692c, hsa-miR-133a-5p, hsa-miR-7847-3p, hsa-miR-30d-5p, hsa-miR-1288-5p, hsa-miR-6752-3p, hsa-miR-4797-3p, hsa-miR-130b-5p, hsa-miR-3191-5p, hsa-miR-17-3p, hsa-miR-4253, hsa-miR-4539, hsa-miR-6813-3p, hsa-miR-6849-3p, hsa-miR-3672, hsa-miR-219b-5p, hsa-miR-4763-3p, hsa-miR-6775-5p, hsa-miR-141-5p, hsa-miR-1914-3p, hsa-miR-6814-3p, hsa-miR-550b-3p, hsa-miR-186-5p, hsa-miR-6075,
hsa-miR-4666a-3p, hsa-miR-3150b-5p, hsa-miR-6853-5p, hsa-miR-4266, hsa-miR-592, hsa-miR-2114-5p, hsa-miR-130a-3p, hsa-miR-7157-5p, hsa-miR-617, hsa-miR-3945, hsa-miR-652-3p, hsa-miR-7158-5p, hsa-miR-5684, hsa-miR-3163, hsa-miR-595, hsa-miR-3189-5p, hsa-miR-6865-5p, hsa-miR-548aq-5p, hsa-miR-552-3p, hsa-miR-874-5p, hsa-miR-3691-5p, hsa-miR-2053, hsa-miR-6873-3p, hsa-miR-488-3p, hsa-miR-548c-3p,
hsa-miR-4783-5p, hsa-miR-5003-5p, hsa-miR-651-5p, hsa-miR-337-3p, hsa-miR-6125, hsa-miR-1227-3p, hsa-miR-4265, hsa-miR-2355-5p, hsa-miR-3170, hsa-miR-6081, hsa-miR-767-3p, hsa-miR-3198, hsa-miR-146a-5p, hsa-miR-6735-3p, hsa-miR-561-5p, hsa-miR-3685, hsa-miR-302b-5p, hsa-miR-3681-5p, hsa-miR-1271-3p, hsa-miR-6734-5p, hsa-miR-1286, hsa-miR-98-5p, hsa-miR-664b-5p, hsa-miR-377-3p, hsa-miR-4471,
hsa-miR-6796-5p, hsa-miR-377-5p, hsa-miR-4708-5p, hsa-miR-4312, hsa-miR-664a-3p, hsa-miR-1271-5p, hsa-miR-4756-5p, hsa-miR-583, hsa-miR-5587-5p, hsa-miR-1203, hsa-miR-4446-3p, hsa-miR-27a-3p, hsa-miR-4505, hsa-miR-887-5p, hsa-miR-4483, hsa-miR-30c-5p, hsa-miR-653-5p, hsa-miR-6741-5p, hsa-miR-548ak, hsa-miR-3199, hsa-miR-6802-5p, hsa-miR-513b-3p, hsa-miR-181b-2-3p, hsa-miR-548bb-5p, hsa-miR-1206,
hsa-miR-8065, hsa-miR-7111-5p, hsa-miR-4694-3p, hsa-miR-8081, hsa-miR-4698, hsa-miR-6508-3p, hsa-miR-3173-5p, hsa-miR-6753-5p, hsa-miR-4716-3p, hsa-miR-548ba, hsa-miR-4686, hsa-miR-210-5p, hsa-miR-6748-3p, hsa-miR-5685, hsa-miR-548az-3p, hsa-miR-4424, hsa-miR-6846-5p, hsa-miR-488-5p, hsa-miR-1184, hsa-miR-655-5p, hsa-miR-6727-5p, hsa-miR-3145-3p, hsa-miR-3918, hsa-miR-548h-5p, hsa-miR-6887-3p,
hsa-miR-2115-5p, hsa-miR-4657, hsa-miR-4768-5p, hsa-miR-3934-3p, hsa-miR-629-3p, hsa-miR-1299, hsa-let-7f-1-3p, hsa-miR-4760-3p, hsa-miR-99a-5p, hsa-miR-526b-3p, hsa-miR-589-5p, hsa-miR-380-5p, hsa-miR-3158-3p, hsa-miR-4315, hsa-miR-520a-5p, hsa-miR-1292-3p, hsa-miR-4799-3p, hsa-miR-3158-5p, hsa-miR-3156-5p, hsa-miR-195-3p, hsa-miR-383-3p, hsa-miR-542-5p, hsa-miR-454-5p, hsa-miR-4728-5p, hsa-miR-5691,
hsa-miR-6499-3p, hsa-miR-5190, hsa-miR-3617-5p, hsa-miR-154-5p, hsa-miR-4713-3p, hsa-miR-450b-5p, hsa-miR-2682-3p, hsa-miR-6830-3p, hsa-miR-493-3p, hsa-miR-139-3p, hsa-miR-6744-3p, hsa-miR-502-3p, hsa-miR-455-3p, hsa-miR-5589-5p, hsa-miR-4638-3p, hsa-miR-543, hsa-miR-7846-3p, hsa-miR-4310, hsa-miR-6799-5p, hsa-miR-211-3p, hsa-miR-129-5p, hsa-miR-3929, hsa-miR-5010-5p, hsa-miR-22-3p, hsa-miR-1226-5p,
hsa-miR-875-3p, hsa-miR-5187-3p, hsa-miR-7976, hsa-miR-4646-3p, hsa-miR-4749-3p, hsa-miR-361-5p, hsa-miR-3960, hsa-miR-876-3p, hsa-miR-6748-5p, hsa-miR-4314, hsa-miR-6878-3p, hsa-miR-520d-5p, hsa-miR-4705, hsa-miR-30b-3p, hsa-miR-411-3p, hsa-miR-3177-5p, hsa-miR-1297, hsa-miR-4680-5p, hsa-miR-6771-5p, hsa-miR-4695-5p, hsa-miR-6763-5p, hsa-miR-374a-3p, hsa-miR-548av-3p, hsa-miR-122-5p, hsa-miR-514b-5p,
hsa-miR-92a-2-5p, hsa-miR-6774-3p, hsa-miR-642a-5p, hsa-miR-4717-5p, hsa-miR-1284, hsa-miR-4687-5p, hsa-miR-6875-5p, hsa-miR-4718, hsa-miR-3910, hsa-miR-4684-3p, hsa-miR-658, hsa-miR-218-2-3p, hsa-miR-3941, hsa-miR-367-5p, hsa-miR-4639-5p, hsa-miR-6870-5p, hsa-miR-1468-3p, hsa-miR-483-5p, hsa-miR-2278, hsa-miR-194-3p, hsa-miR-3191-3p, hsa-let-7b-5p, hsa-miR-2909, hsa-miR-4767, hsa-miR-584-5p,
hsa-miR-6818-5p, hsa-miR-4735-3p, hsa-miR-544b, hsa-miR-6781-3p, hsa-miR-374a-5p, hsa-miR-183-5p, hsa-miR-1272, hsa-miR-150-3p, hsa-miR-5008-3p, hsa-miR-6089, hsa-miR-615-5p, hsa-miR-3682-3p, hsa-miR-4540, hsa-miR-939-5p, hsa-miR-135a-3p, hsa-miR-646, hsa-miR-5682, hsa-miR-6878-5p, hsa-miR-942-3p, hsa-miR-3167, hsa-miR-602, hsa-miR-4519, hsa-miR-425-3p, hsa-miR-1537-5p, hsa-miR-4665-5p,
hsa-miR-1288-3p, hsa-miR-6862-5p, hsa-miR-181c-5p, hsa-miR-429, hsa-miR-6848-5p, hsa-miR-7151-3p, hsa-miR-3609, hsa-miR-6788-3p, hsa-miR-548i, hsa-miR-640, hsa-miR-3145-5p, hsa-miR-3690, hsa-miR-155-3p, hsa-miR-1229-5p, hsa-miR-3972, hsa-miR-4524a-3p, hsa-miR-6866-5p, hsa-miR-92a-1-5p, hsa-miR-4778-3p, hsa-miR-3065-3p, hsa-miR-605-3p, hsa-miR-4284, hsa-miR-6752-5p, hsa-miR-7113-5p, hsa-miR-5697,
hsa-miR-4455, hsa-miR-4264, hsa-miR-4756-3p, hsa-miR-4489, hsa-miR-3617-3p, hsa-miR-548o-3p, hsa-miR-4509, hsa-miR-370-5p, hsa-miR-299-5p, hsa-miR-378g, hsa-miR-3942-3p, hsa-miR-643, hsa-miR-19b-2-5p, hsa-miR-8057, hsa-miR-3713, hsa-miR-556-3p, hsa-miR-6780b-3p, hsa-miR-205-3p, hsa-miR-26b-5p, hsa-miR-6893-5p, hsa-miR-6845-5p, hsa-miR-496, hsa-miR-769-5p, hsa-miR-382-3p, hsa-miR-378b,
hsa-miR-3679-3p, hsa-miR-4649-5p, hsa-miR-4706, hsa-miR-486-3p, hsa-miR-4682, hsa-miR-8063, hsa-miR-3661, hsa-miR-34b-3p, hsa-miR-192-5p, hsa-miR-4776-3p, hsa-let-7d-5p, hsa-miR-576-3p, hsa-miR-744-3p, hsa-miR-4296, hsa-miR-6755-3p, hsa-miR-4662a-5p, hsa-miR-138-5p, hsa-miR-148a-3p, hsa-miR-6843-3p, hsa-miR-548aw, hsa-miR-191-5p, hsa-miR-8059, hsa-miR-4680-3p, hsa-miR-29b-1-5p, hsa-miR-5010-3p,
hsa-miR-3679-5p, hsa-miR-4777-5p, hsa-miR-760, hsa-miR-199b-5p, hsa-miR-1298-5p, hsa-miR-26a-1-3p, hsa-miR-937-5p, hsa-miR-5698, hsa-miR-132-5p, hsa-miR-19a-3p, hsa-miR-616-3p, hsa-miR-6088, hsa-miR-4675, hsa-miR-302d-5p, hsa-miR-499a-3p, hsa-miR-550a-3p, hsa-miR-6827-3p, hsa-miR-8087, hsa-miR-3152-5p, hsa-miR-7853-5p, hsa-miR-208b-3p, hsa-miR-762, hsa-miR-6870-3p, hsa-miR-1279, hsa-miR-4701-5p,
hsa-miR-4715-5p, hsa-miR-218-5p, hsa-miR-19b-1-5p, hsa-miR-2682-5p, hsa-miR-937-3p, hsa-miR-7114-5p, hsa-miR-6716-3p, hsa-miR-524-5p, hsa-miR-5585-5p, hsa-miR-4639-3p, hsa-miR-548au-3p, hsa-miR-6133, hsa-miR-378j, hsa-miR-122b-5p, hsa-miR-4256, hsa-miR-6500-3p, hsa-miR-6894-3p, hsa-miR-424-5p, hsa-miR-6860, hsa-miR-6828-5p, hsa-miR-6769b-3p, hsa-miR-3658, hsa-miR-6769b-5p, hsa-miR-590-5p, hsa-miR-6747-3p,
hsa-miR-6795-3p, hsa-miR-892c-5p, hsa-miR-922, hsa-miR-609, hsa-miR-4712-5p, hsa-miR-197-5p, hsa-miR-580-3p, hsa-miR-4802-5p, hsa-miR-16-5p, hsa-miR-1911-5p, hsa-miR-3689f, hsa-miR-4763-5p, hsa-miR-105-5p, hsa-miR-1343-3p, hsa-miR-3668, hsa-miR-6777-3p, hsa-miR-4497, hsa-miR-3916, hsa-miR-5004-5p, hsa-miR-194-5p, hsa-miR-6788-5p, hsa-miR-132-3p, hsa-miR-6792-5p, hsa-miR-7973, hsa-miR-8066,
hsa-miR-376b-3p, hsa-miR-4778-5p, hsa-miR-518f-5p, hsa-miR-6871-3p, hsa-miR-4283, hsa-miR-6867-5p, hsa-miR-4780, hsa-miR-3064-3p, hsa-miR-181b-5p, hsa-miR-450a-5p, hsa-miR-214-3p, hsa-miR-4439, hsa-miR-3148, hsa-miR-575, hsa-miR-1306-5p, hsa-miR-1260a, hsa-miR-1207-3p, hsa-miR-514a-3p, hsa-miR-6776-3p, hsa-miR-1-3p, hsa-miR-142-3p, hsa-miR-1265, hsa-let-7e-3p, hsa-miR-30c-2-3p, hsa-miR-3187-5p,
hsa-miR-4691-5p, hsa-miR-133a-3p, hsa-miR-5195-3p, hsa-miR-181b-3p, hsa-miR-2116-3p, hsa-miR-4306, hsa-miR-300, hsa-miR-7-2-3p, hsa-miR-4692, hsa-miR-6832-5p, hsa-miR-1233-5p, hsa-miR-548ay-5p, hsa-miR-6881-3p, hsa-miR-4751, hsa-miR-4485-5p, hsa-miR-203b-3p, hsa-miR-6816-5p, hsa-miR-4440, hsa-miR-4796-3p, hsa-miR-6872-5p, hsa-miR-6838-5p, hsa-miR-6782-5p, hsa-miR-3977, hsa-miR-3646, hsa-miR-4758-5p,
hsa-miR-6779-3p, hsa-miR-7162-3p, hsa-miR-4300, hsa-miR-3180-3p, hsa-miR-3674, hsa-miR-486-5p, hsa-miR-3127-5p, hsa-miR-219b-3p, hsa-miR-517a-3p, hsa-miR-6873-5p, hsa-miR-3612, hsa-miR-6791-5p, hsa-miR-7113-3p, hsa-miR-6729-5p, hsa-miR-365a-3p, hsa-miR-3118, hsa-miR-140-3p, hsa-miR-6812-5p, hsa-miR-3907, hsa-miR-548g-3p, hsa-miR-561-3p, hsa-miR-7705, hsa-miR-192-3p, hsa-miR-3185, hsa-miR-4500,
hsa-miR-18a-5p, hsa-miR-933, hsa-miR-6838-3p, hsa-miR-6855-5p, hsa-miR-889-5p, hsa-miR-548u, hsa-miR-6891-5p, hsa-miR-3529-5p, hsa-miR-2392, hsa-miR-4427, hsa-miR-545-5p, hsa-miR-6891-3p, hsa-miR-466, hsa-miR-3619-5p, hsa-miR-770-5p, hsa-miR-4432, hsa-miR-593-3p, hsa-miR-1322, hsa-miR-1285-3p, hsa-miR-5006-5p, hsa-miR-3663-5p, hsa-miR-1233-3p, hsa-miR-4738-5p, hsa-miR-5047, hsa-miR-6893-3p,
hsa-miR-223-3p, hsa-miR-2276-5p, hsa-miR-212-3p, hsa-miR-6511a-3p, hsa-miR-7152-5p, hsa-miR-548aj-3p, hsa-miR-6762-3p, hsa-miR-499b-3p, hsa-miR-6744-5p, hsa-miR-4255, hsa-miR-125a-5p, hsa-miR-1197, hsa-miR-6805-5p, hsa-miR-4305, hsa-miR-4453, hsa-miR-146b-5p, hsa-miR-5588-3p, hsa-miR-6507-3p, hsa-miR-21-5p, hsa-miR-128-3p, hsa-miR-3622a-5p, hsa-miR-3197, hsa-miR-663b, hsa-miR-593-5p, hsa-miR-4678,
hsa-miR-3130-3p, hsa-miR-130b-3p, hsa-miR-31-3p, hsa-miR-6768-3p, hsa-miR-4538, hsa-miR-29b-2-5p, hsa-miR-588, hsa-miR-6758-3p, hsa-miR-6835-5p, hsa-miR-6837-5p, hsa-miR-548az-5p, hsa-miR-5192, hsa-miR-30b-5p, hsa-miR-6765-3p, hsa-miR-329-5p, hsa-miR-6833-3p, hsa-miR-4999-3p, hsa-miR-6505-3p, hsa-miR-4658, hsa-miR-383-5p, hsa-miR-1225-5p, hsa-miR-6861-3p, hsa-miR-1538, hsa-miR-4640-5p, hsa-miR-1295b-5p,
hsa-miR-4282, hsa-miR-5000-5p, hsa-miR-6872-3p, hsa-miR-5006-3p, hsa-miR-1324, hsa-miR-7844-5p, hsa-miR-127-5p, hsa-miR-200b-3p, hsa-miR-6798-5p, hsa-miR-548y, hsa-miR-297, hsa-miR-548ac, hsa-miR-6506-5p, hsa-miR-6877-3p, hsa-miR-8070, hsa-miR-1229-3p, hsa-miR-3619-3p, hsa-miR-4672, hsa-miR-4793-5p, hsa-miR-6879-3p, hsa-miR-6516-3p, hsa-miR-5088-3p, hsa-miR-4697-5p, hsa-miR-652-5p, hsa-miR-4446-5p,
hsa-miR-4499, hsa-miR-5001-3p, hsa-miR-2276-3p, hsa-miR-7975, hsa-miR-145-5p, hsa-miR-1249-5p, hsa-miR-6806-3p, hsa-miR-4325, hsa-miR-548at-3p, hsa-miR-6074, hsa-miR-4480, hsa-miR-10b-5p, hsa-miR-519d-3p, hsa-miR-6835-3p, hsa-miR-219a-5p, hsa-miR-1301-5p, hsa-miR-4490, hsa-miR-5579-5p, hsa-miR-4258, hsa-miR-199a-3p, hsa-miR-6853-3p, hsa-miR-6514-5p, hsa-miR-3688-3p, hsa-miR-5700, hsa-miR-99a-3p,
hsa-miR-7856-5p, hsa-miR-29a-3p, hsa-miR-4644, hsa-miR-1298-3p, hsa-miR-6848-3p, hsa-miR-5585-3p, hsa-miR-4688, hsa-miR-138-1-3p, hsa-miR-6803-5p, hsa-miR-6883-3p, hsa-miR-141-3p, hsa-miR-361-3p, hsa-miR-6868-5p, hsa-miR-6735-5p, hsa-miR-4291, hsa-miR-3122, hsa-miR-943, hsa-miR-323a-3p, hsa-miR-6754-5p, hsa-miR-6756-5p, hsa-miR-6084, hsa-miR-1305, hsa-miR-6817-3p, hsa-miR-665, hsa-miR-423-3p,
hsa-miR-34c-3p, hsa-miR-571, hsa-miR-454-3p, hsa-miR-320b, hsa-miR-6847-5p, hsa-miR-93-3p, hsa-miR-659-5p, hsa-miR-4485-3p, hsa-miR-7114-3p, hsa-miR-3166, hsa-miR-4786-3p, hsa-miR-6733-5p, hsa-miR-581, hsa-miR-195-5p, hsa-miR-3121-3p, hsa-miR-5196-5p, hsa-miR-1268b, hsa-miR-1185-5p, hsa-miR-3683, hsa-miR-501-5p, hsa-miR-8053, hsa-miR-1234-3p, hsa-miR-548aa, hsa-miR-4501, hsa-miR-8069,
hsa-miR-515-5p, hsa-miR-1244, hsa-miR-584-3p, hsa-miR-3680-3p, hsa-miR-155-5p, hsa-miR-1277-5p, hsa-miR-6826-3p, hsa-miR-3134, hsa-miR-572, hsa-miR-6722-5p, hsa-miR-495-5p, hsa-miR-3675-3p, hsa-miR-5696, hsa-miR-124-3p, hsa-miR-4790-5p, hsa-miR-6730-5p, hsa-miR-6743-5p, hsa-miR-5581-3p, hsa-miR-6740-3p, hsa-miR-518e-5p, hsa-miR-4262, hsa-miR-6758-5p, hsa-miR-4676-5p, hsa-miR-2467-5p, hsa-miR-1183,
hsa-miR-1303, hsa-miR-10b-3p, hsa-miR-3943, hsa-miR-4524a-5p, hsa-miR-24-3p, hsa-miR-1257, hsa-miR-3123, hsa-miR-7111-3p, hsa-miR-519a-3p, hsa-miR-548ae-3p, hsa-let-7a-5p, hsa-miR-381-5p, hsa-miR-3150b-3p, hsa-miR-1470, hsa-miR-222-5p, hsa-miR-363-5p, hsa-miR-5194, hsa-miR-509-3-5p, hsa-miR-548ad-5p, hsa-miR-1237-5p, hsa-miR-506-5p, hsa-miR-4736, hsa-miR-328-3p, hsa-miR-106a-5p, hsa-miR-9-3p,
hsa-miR-6861-5p, hsa-miR-7152-3p, hsa-miR-378h, hsa-miR-2861, hsa-miR-7851-3p, hsa-miR-6773-3p, hsa-miR-624-5p, hsa-miR-23a-5p, hsa-let-7a-2-3p, hsa-miR-1185-2-3p, hsa-miR-3129-3p, hsa-miR-4295, hsa-miR-517c-3p, hsa-miR-3154, hsa-miR-6827-5p, hsa-miR-499a-5p, hsa-miR-4753-3p, hsa-miR-6895-3p, hsa-miR-345-3p, hsa-miR-548n, hsa-miR-199b-3p, hsa-miR-618, hsa-miR-7154-3p, hsa-miR-6502-5p, hsa-miR-6715b-5p,
hsa-miR-146b-3p, hsa-miR-4323, hsa-miR-4659b-3p, hsa-miR-6738-5p, hsa-miR-548ab, hsa-miR-3689a-3p, hsa-miR-410-3p, hsa-miR-30e-5p, hsa-miR-6513-3p, hsa-miR-6512-3p, hsa-miR-920, hsa-miR-3914, hsa-miR-320c, hsa-miR-4259, hsa-miR-512-3p, hsa-miR-4755-3p, hsa-miR-5692b, hsa-miR-4457, hsa-miR-1208, hsa-miR-5586-5p, hsa-miR-340-3p, hsa-miR-613, hsa-miR-4477b, hsa-miR-6816-3p, hsa-miR-6514-3p,
hsa-miR-921, hsa-miR-4267, hsa-miR-32-5p, hsa-miR-202-5p, hsa-miR-221-3p, hsa-miR-555, hsa-let-7d-3p, hsa-miR-3605-5p, hsa-miR-1247-3p, hsa-miR-3689b-3p, hsa-miR-513c-5p, hsa-miR-564, hsa-let-7f-5p, hsa-miR-3913-5p, hsa-miR-374c-3p, hsa-miR-5571-5p, hsa-miR-5571-3p, hsa-miR-5197-3p, hsa-miR-3652, hsa-miR-326, hsa-miR-4643, hsa-miR-3064-5p, hsa-miR-660-3p, hsa-miR-3200-3p, hsa-miR-1245b-3p,
hsa-miR-204-5p, hsa-miR-7-5p, hsa-miR-301a-5p, hsa-miR-6820-3p, hsa-miR-6500-5p, hsa-miR-135b-3p, hsa-miR-888-5p, hsa-miR-4462, hsa-miR-4645-5p, hsa-miR-548ai, hsa-miR-548av-5p, hsa-miR-3944-5p, hsa-miR-4437, hsa-miR-1827, hsa-miR-4761-3p, hsa-miR-6757-5p, hsa-miR-892b, hsa-miR-127-3p, hsa-miR-4458, hsa-miR-6859-5p, hsa-miR-503-3p, hsa-miR-605-5p, hsa-miR-5580-3p, hsa-miR-6782-3p, hsa-miR-877-5p,
hsa-miR-3616-5p, hsa-miR-4723-5p, hsa-miR-202-3p, hsa-miR-6751-5p, hsa-miR-514a-5p, hsa-miR-548ao-5p, hsa-miR-548d-5p, hsa-miR-5088-5p, hsa-miR-378c, hsa-miR-6841-3p, hsa-miR-4766-3p, hsa-miR-424-3p, hsa-miR-6071, hsa-miR-3657, hsa-miR-579-3p, hsa-miR-4528, hsa-miR-6880-5p, hsa-miR-4774-5p, hsa-miR-365a-5p, hsa-miR-6780a-3p, hsa-miR-1266-5p, hsa-miR-517-5p, hsa-miR-6869-5p, hsa-miR-545-3p, hsa-miR-7110-5p,
hsa-miR-519b-5p, hsa-miR-6124, hsa-miR-17-5p, hsa-miR-147b-3p, hsa-miR-3151-5p, hsa-miR-490-3p, hsa-miR-6851-5p, hsa-miR-421, hsa-miR-378i, hsa-miR-5197-5p, hsa-miR-493-5p, hsa-miR-4526, hsa-miR-6864-3p, hsa-miR-7107-5p, hsa-miR-6815-3p, hsa-miR-6747-5p, hsa-miR-6768-5p, hsa-miR-4422, hsa-miR-8067, hsa-miR-4636, hsa-miR-3978, hsa-miR-34a-3p, hsa-miR-6883-5p, hsa-miR-6731-5p, hsa-miR-6792-3p,
hsa-miR-6740-5p, hsa-miR-6888-5p, hsa-miR-548am-5p, hsa-miR-4272, hsa-miR-6888-3p, hsa-miR-4750-3p, hsa-miR-126-3p, hsa-miR-6797-5p, hsa-miR-15b-3p, hsa-miR-767-5p, hsa-miR-5689, hsa-miR-6734-3p, hsa-miR-3924, hsa-miR-873-5p, hsa-miR-4494, hsa-miR-3934-5p, hsa-miR-342-5p, hsa-miR-4728-3p, hsa-miR-3651, hsa-miR-4727-3p, hsa-miR-27b-5p, hsa-miR-150-5p, hsa-miR-3135b, hsa-miR-449b-3p, hsa-miR-4758-3p,
hsa-miR-10a-5p, hsa-miR-4789-5p, hsa-miR-576-5p, hsa-miR-5695, hsa-miR-6889-3p, hsa-miR-6779-5p, hsa-miR-212-5p, hsa-miR-483-3p, hsa-miR-6854-5p, hsa-miR-3173-3p, hsa-miR-548x-5p, hsa-miR-619-3p, hsa-miR-5681a, hsa-miR-6511a-5p, hsa-miR-7156-5p, hsa-miR-5587-3p, hsa-miR-1976, hsa-miR-378a-5p, hsa-miR-539-5p, hsa-miR-3190-3p, hsa-miR-548s, hsa-miR-6875-3p, hsa-miR-7977, hsa-miR-148a-5p, hsa-miR-4308,
hsa-miR-296-3p, hsa-miR-4709-5p, hsa-miR-6732-3p, hsa-miR-489-3p, hsa-miR-6082, hsa-miR-4733-3p, hsa-miR-6772-5p, hsa-miR-448, hsa-miR-181d-5p, hsa-miR-15a-5p, hsa-miR-4536-3p, hsa-miR-5191, hsa-miR-1273h-3p, hsa-miR-1-5p, hsa-miR-3140-5p, hsa-miR-3614-5p, hsa-miR-3936, hsa-miR-675-5p, hsa-miR-6513-5p, hsa-miR-6849-5p, hsa-miR-6069, hsa-miR-3120-3p, hsa-miR-6834-3p, hsa-miR-6742-5p, hsa-miR-7852-3p,
hsa-miR-517b-3p, hsa-miR-362-3p, hsa-miR-7515, hsa-miR-129-1-3p, hsa-miR-3169, hsa-miR-3165, hsa-miR-1273c, hsa-miR-4474-5p, hsa-miR-3183, hsa-miR-519c-3p, hsa-miR-6826-5p, hsa-miR-6819-5p, hsa-miR-6795-5p, hsa-miR-4285, hsa-miR-4739, hsa-miR-4433b-3p, hsa-miR-5681b, hsa-miR-380-3p, hsa-miR-331-5p, hsa-miR-944, hsa-miR-4322, hsa-miR-548am-3p, hsa-miR-8083, hsa-miR-18a-3p, hsa-miR-4329,
hsa-miR-4731-3p, hsa-miR-6502-3p, hsa-miR-4430, hsa-miR-548p, hsa-miR-4714-5p, hsa-miR-3922-5p, hsa-miR-152-3p, hsa-miR-3174, hsa-miR-548j-3p, hsa-miR-3935, hsa-miR-501-3p, hsa-miR-301b-3p, hsa-miR-3184-3p, hsa-miR-6746-3p, hsa-miR-4804-3p, hsa-miR-3196, hsa-miR-1193, hsa-miR-103b, hsa-miR-7109-3p, hsa-miR-7160-3p, hsa-miR-6504-5p, hsa-miR-503-5p, hsa-miR-6737-5p, hsa-miR-5584-3p, hsa-miR-30a-3p,
hsa-miR-338-3p, hsa-miR-28-5p, hsa-miR-1323, hsa-miR-3136-3p, hsa-miR-6858-3p, hsa-miR-1252-3p, hsa-miR-3689a-5p, hsa-miR-4740-3p, hsa-miR-5089-5p, hsa-miR-4524b-5p, hsa-miR-4464, hsa-miR-548ap-5p, hsa-miR-6716-5p, hsa-miR-7159-3p, hsa-miR-6507-5p, hsa-miR-4328, hsa-miR-744-5p, hsa-miR-585-3p, hsa-miR-3150a-5p, hsa-miR-6737-3p, hsa-miR-4506, hsa-miR-4450, hsa-miR-525-5p, hsa-miR-5584-5p, hsa-miR-548ar-3p,
hsa-miR-3937, hsa-miR-548ad-3p, hsa-miR-875-5p, hsa-miR-4451, hsa-miR-3162-3p, hsa-miR-524-3p, hsa-miR-4467, hsa-miR-4732-5p, hsa-miR-527, hsa-miR-574-3p, hsa-miR-485-3p, hsa-miR-6865-3p, hsa-miR-4784, hsa-miR-7161-3p, hsa-miR-3180, hsa-miR-6818-3p, hsa-miR-3666, hsa-miR-6894-5p, hsa-miR-4478, hsa-miR-607, hsa-miR-9-5p, hsa-miR-363-3p, hsa-miR-3691-3p, hsa-miR-4768-3p, hsa-miR-34c-5p,
hsa-miR-6729-3p, hsa-miR-1200, hsa-miR-7112-3p, hsa-miR-548ag, hsa-miR-376a-3p, hsa-miR-5739, hsa-miR-3144-3p, hsa-let-7g-3p, hsa-miR-520d-3p, hsa-miR-4463, hsa-miR-519b-3p, hsa-miR-4304, hsa-miR-3928-5p, hsa-miR-6820-5p, hsa-miR-4472, hsa-miR-328-5p, hsa-miR-4716-5p, hsa-miR-551b-5p, hsa-miR-632, hsa-miR-3663-3p, hsa-miR-6799-3p, hsa-miR-4477a, hsa-miR-4503, hsa-miR-190a-3p, hsa-miR-628-3p,
hsa-miR-4766-5p, hsa-miR-3162-5p, hsa-miR-4276, hsa-miR-188-3p, hsa-miR-548e-3p, hsa-miR-5193, hsa-miR-941, hsa-miR-655-3p, hsa-miR-3681-3p, hsa-miR-570-5p, hsa-miR-548ae-5p, hsa-miR-365b-5p, hsa-miR-128-1-5p, hsa-miR-338-5p, hsa-miR-221-5p, hsa-miR-7157-3p, hsa-miR-1278, hsa-miR-3188, hsa-miR-508-3p, hsa-miR-6864-5p, hsa-miR-6876-5p, hsa-miR-5580-5p, hsa-miR-548h-3p, hsa-miR-562, hsa-miR-3925-3p,
hsa-miR-2115-3p, hsa-miR-668-3p, hsa-miR-506-3p, hsa-miR-3915, hsa-miR-3201, hsa-miR-591, hsa-miR-4421, hsa-miR-548f-3p, hsa-miR-548au-5p, hsa-miR-3938, hsa-miR-6510-3p, hsa-miR-6783-3p, hsa-miR-181a-2-3p, hsa-miR-4257, hsa-miR-4745-5p, hsa-miR-1266-3p, hsa-miR-4311, hsa-miR-520c-3p, hsa-miR-5007-5p, hsa-miR-1231, hsa-miR-4632-3p, hsa-miR-6515-5p, hsa-miR-6073, hsa-miR-149-5p, hsa-miR-4434

microRNA set: centrosome (GO:0005813)
